microRNA set: mammary gland branching involved in thelarche
Species: Homo sapiens
Database: miEAA, miRPathDB GO Biological process mature

microRNAs (2):
hsa-miR-200a-3p, hsa-miR-21-5p
